Organism: Mus musculus
Source: Enrichr library MGI Mammalian Phenotype Level 4 2024
Set type: genes associated with a phenotype
Resource: http://www.informatics.jax.org/

Genes (384):
Ap1g1, Spred2, Nup210, Pdp2, Fkbp4, Tbc1d8, Ints15, Crmp1, Angptl1, Ppat, Trmt10a, Lcp2, Rnpepl1, Pja1, Osbpl10, Hsd17b4, TAAR8, Mei4, Prc1, Stat4, Sema3f, S100a3, Fgfr1op2, Rbm20, Cib3,
Hip1, Tafa1, Hacd3, Cep135, Kif13a, Rab3gap2, Slc38a12, Nell1, Crygs, Phkg1, Kat8, Uap1, Pitx2, Nubp1, Mast3, Tomm40, Trim13, Ell2, Thbs2, Bmp4, Hnf4a, Brd4, Fyb1, Bub1b, P2rx7,
Ndufs4, Chd7, Pdhx, Ptpn18, Agap1, Septin2, Celsr1, Oat, Rarb, Cdkn2a, Herc1, Mau2, Fgf9, Shank1, Rrbp1, Crygc, St6galnac3, Capza1, Rbm10, Shisa7, Sarnp, Zbtb16, Disc1, Cln8, Hmbox1,
Yap1, Taok1, Plac8, Tcf7, Ednra, Trmt9b, Chsy1, Pax6, Abl1, Usp42, Nsdhl, Mcph1, Apcdd1, Ppfibp2, Adamts6, Efna5, Ccdc59, Dock5, Cacna2d2, Crybb2, Msh3, Fa2h, Mthfs, Pdlim7, Lim2,
Mapk6, Foxc1, Adamts14, Dsg1a, Rnf157, Abcd1, GULOP, C21ORF58, Egfr, Srr, Pllp, Zfp92, Cyba, Bcar3, Ror2, Snd1, Galk2, Cep43, Ifngr1, Casp2, CYP4F11, Gja3, Gja8, Clca2, Braf,
Clptm1l, Bmpr1b, Sparc, Nsun2, Pank4, Rbm25, Gnptab, Brip1, Agl, Pah, Ppia, Nosip, Atg14, Atn1, Gnptg, Rb1, Neurod2, Aldh1l1, Arvcf, Maf, Ndufa8, Mitf, Epha2, Dnase2b, Eef1d,
Fabp3, Slc30a4, Miga1, Capn15, Mcts1, Kctd1, Serping1, Faim2, Myo10, Mrpl18, Plekha5, Pudp, Slc37a2, Cdc14a, Tgds, Spata24, Adam17, Srebf2, Pcbd1, Sowaha, Uqcrb, Bfsp2, Slc17a8, Pfkm, Mapt,
Col16a1, Spryd3, Pcnt, Rtn4rl2, Sipa1l3, St8sia6, Il1a, Ctnnb1, Dstn, Nutf2, Lpar1, Adamtsl4, Tgfa, Golga1, Prkab1, Foxe3, Atp1b1, Xdh, Sord, Myo15a, Slc20a2, Ncoa6, Slc44a3, Mc5r, Atg4b, Ggps1,
Fyco1, Hs2st1, Mbnl1, Gja1, Tmem145, Tspan32, Mmp2, Fam135a, Vps4a, Edar, Stx2, Alas1, Cstf3, Col4a1, ZNF334, Casr, Ccn3, Ndrg1, Eef1akmt2, Pla2g10, Cyp7a1, Cryaa, Zc3h11a, Arhgap8, Adgrl4,
Adamts18, Cenpe, Hsf4, Gzf1, Arap3, Nt5e, Fbxo5, Cryab, Baat, Ucp1, Slit2, Dhx15, Gmnn, Col4a2, Nt5c3, S100a1, Grik5, Prpf40a, Bin3, Zscan10, Cfap206, Pdss2, ZSCAN5A, Tpk1, Akap13,
Il9r, Dnase1l2, Serpinb2, Cdkl4, Pex7, Wars1, Cdkn1c, Abhd11, Alx4, Elovl5, Sack1b, Six5, Rev3l, Plcb1, Mip, Gpx1, Spz1, Trp53inp2, Calcoco1, Ubash3a, Gna15, Adamts12, Aptx, Ssr1, Sgo1,
Col4a4, Katnip, Acox3, Meis1, Cd7, Greb1l, Bzw1, Cartpt, Ptprk, Cxcr4, Sh3pxd2b, Cpox, Aff1, Grik3, Casp3, Bex3, Cdk5rap3, Slc10a1, Cdh7, Tbce, Nol3, Oprl1, Eid2, Stim2, Arf3,
Chchd2, Sptlc3, Rpl24, Cyb5r3, Tdrd7, Grm6, a, Cdc14b, Stim1, Gpsm2, Ndfip2, Sphk1, Cerkl, Ndufs1, Ipo8, Paqr5, Gpr161, Gdi2, Lmcd1, Cyb561a3, Mipol1, Thsd7a, ZNF469, Gapdh, Sptan1,
Bltp1, Prmt3, Katnal1, Rps9, Myh9, Nat1, Hmcn1, Bfsp1, Oplah, Cap2, Eppin, Prss8, Dctn5, Jak3, Lgr4, Spns2, Gnpat, Hpse2, Mtap, Ttyh3, Traf7, Osbpl8, Tulp2, Tle3, Fam216a,
Zswim6, Mlh1, Grip1, Crygd, Nhs, Atraid, Chordc1, Frmd6, Bmal1, Camsap3, Ggt1, Il9, Raf1, Sema4d, Pdss1, Rps6ka1, Hagh, Cpsf7, Tpm2, Rab35, Fam162a, Septin14, Zdhhc14, Plxna4, Slc2a5,
Foxc2, Pramex1, Lsm1, Rcn1, Actg2, Agps, Polr1c, Bcorl1

Set: Cataract MP:0001304
